CTXN1 (Homo sapiens): relations recorded in curated interaction databases

CTXN1 interacts with ABCC4 (BioGRID) [PMID 33961781]; ACVR2A (BioGRID) [PMID 33961781]; ADCY9 (BioGRID) [PMID 33961781]; ANKLE2 (BioGRID) [PMID 33961781]; BMPR1A (BioGRID) [PMID 33961781]; BTBD9 (BioGRID) [PMID 33961781]; CLCN7 (BioGRID) [PMID 33961781]; DCAKD (BioGRID) [PMID 33961781]; FNDC3A (BioGRID) [PMID 33961781]; GINM1 (BioGRID) [PMID 33961781]; GOLGA2 (BioGRID) [PMID 33961781]; GRAMD1A (BioGRID) [PMID 33961781]; GRAMD1B (BioGRID) [PMID 33961781]; HEATR3 (BioGRID) [PMID 33961781]; IFNGR1 (BioGRID) [PMID 33961781]; KCNIP1 (BioGRID) [PMID 33961781]; MFAP3 (BioGRID) [PMID 33961781]; NDFIP1 (BioGRID) [PMID 33961781]; NOTCH3 (BioGRID) [PMID 33961781]; PKMYT1 (BioGRID) [PMID 33961781]; PLEKHH3 (BioGRID) [PMID 33961781]; SLC12A9 (BioGRID) [PMID 33961781]; SLC26A2 (BioGRID) [PMID 33961781]; STARD3 (BioGRID) [PMID 33961781]; STEAP2 (BioGRID) [PMID 33961781].
CTXN1 interacts with STEAP3 (BioGRID) [PMID 33961781]; STX6 (BioGRID) [PMID 33961781]; TMED2 (BioGRID) [PMID 33961781]; TMED7 (BioGRID) [PMID 33961781]; TOM1L1 (BioGRID) [PMID 33961781]; UGCG (BioGRID) [PMID 33961781]; ZDHHC13 (BioGRID) [PMID 33961781].